GOMF_TRICARBOXYLIC_ACID_TRANSMEMBRANE_TRANSPORTER_ACTIVITY
Mus musculus, MSigDB 2026.2.Mm, GO molecular function

tricarboxylic acid transmembrane transporter activity

Exact source: GO:0015142

Members (6):
Sfxn5, Slc13a2, Slc13a3, Slc13a5, Slc25a1, Slc35g1
